Diamond-Blackfan anemia 7
Xenopus laevis, Alliance of Genome Resources disease annotations

A Diamond-Blackfan anemia that has material basis in heterozygous mutation in the RPL11 gene on chromosome 1p36.11.

Identifier: DOID:0111878
Synonyms: DBA7; RPL11-related Diamond-Blackfan anemia
Parent terms: is a autosomal dominant disease; is a Diamond-Blackfan anemia
Evidence codes: IEA electronic annotation

Associated genes (2):
- rpl11.L (ribosomal protein L11 L homeolog): implicated via orthology, IEA based on RPL11 (Hsa)
- rpl11.S (ribosomal protein L11 S homeolog): implicated via orthology, IEA based on RPL11 (Hsa)
